# GOMF_PHOSPHATIDYLINOSITOL_TRANSFER_ACTIVITY

Organism: Homo sapiens
Source: MSigDB 2026.2.Hs, GO molecular function

phosphatidylinositol transfer activity

Members (11):
- C2CD2L (C2CD2 like)
- OSBPL2 (oxysterol binding protein like 2)
- PITPNA (phosphatidylinositol transfer protein alpha)
- PITPNB (phosphatidylinositol transfer protein beta)
- PITPNC1 (phosphatidylinositol transfer protein cytoplasmic 1)
- PITPNM1 (phosphatidylinositol transfer protein membrane associated 1)
- PITPNM2 (phosphatidylinositol transfer protein membrane associated 2)
- PITPNM3 (PITPNM family member 3)
- PLTP (phospholipid transfer protein)
- SCP2 (sterol carrier protein 2)
- TIPE3 (TNF alpha induced protein 8 like 3)

Exact source: GO:0008526
